Disease: Lafora disease
Species: Homo sapiens
Database: Orphanet rare diseases and associated genes
Description: A rare, inherited, severe form of progressive myoclonus epilepsy characterized by drug-resistant epilepsy, myoclonus, and psychomotor deterioration affecting previously healthy children or adolescents.
Identifier: ORPHA:501
Parent terms: is a Progressive myoclonic epilepsy

Associated genes (2):
- EPM2A (EPM2A glucan phosphatase, laforin): disease-causing germline mutation(s) (loss of function), PMID:20301563 PMID:22047982 PMID:22669944
- NHLRC1 (NHL repeat containing E3 ubiquitin protein ligase 1): disease-causing germline mutation(s) (loss of function), PMID:20301563 PMID:22047982 PMID:22669944
